Melecta albifrons: curated Gene Ontology annotations
Source: UniProt-GOA
Evidence codes: IDA direct assay

defense response to Gram-negative bacterium (biological process, GO:0050829)
- P86170 (Melectin): involved in, IDA in interaction with taxon 287 PMID:18942691; involved in, IDA in interaction with taxon 413997 PMID:18942691

defense response to Gram-positive bacterium (biological process, GO:0050830)
- P86170: involved in, IDA in interaction with taxon 1280 PMID:18942691; involved in, IDA in interaction with taxon 224308 PMID:18942691

hemolysis in another organism (biological process, GO:0044179)
- P86170: involved in, IDA in interaction with taxon 10116 PMID:18942691

venom-mediated mast cell degranulation (biological process, GO:0044480)
- P86170: involved in, IDA in interaction with taxon 10116 PMID:18942691

extracellular region (cellular component, GO:0005576)
- P86170: located in, IDA PMID:18942691
